microRNA set: LHFPL4
Species: Homo sapiens
Database: miEAA, miRTarBase mature

microRNAs (24):
hsa-miR-10a-5p hsa-miR-1343-5p hsa-miR-192-5p hsa-miR-3150a-3p hsa-miR-3175 hsa-miR-342-3p hsa-miR-361-5p hsa-miR-4300 hsa-miR-4487 hsa-miR-4667-5p hsa-miR-4700-5p hsa-miR-5591-5p hsa-miR-572 hsa-miR-574-3p hsa-miR-661 hsa-miR-6726-5p hsa-miR-6736-3p hsa-miR-6763-5p hsa-miR-6825-5p hsa-miR-6852-5p hsa-miR-8089 hsa-miR-8485 hsa-miR-920 hsa-miR-939-5p
